3-methylglutaconic aciduria type 5
Mus musculus, Alliance of Genome Resources disease annotations

A 3-methylglutaconic aciduria that has material basis in homozygous mutation in the DNAJC19 gene on chromosome 3q26.33.

Identifier: DOID:0110000
Synonyms: 3-methylglutaconic aciduria type V; DCMA; DCMA syndrome; dilated cardiomyopathy with ataxia; DNAJC19-related condition; DNAJC19-RELATED DISORDERS
Parent terms: is a autosomal recessive disease; is a cerebellar ataxia; is a 3-methylglutaconic aciduria; is a dilated cardiomyopathy
Evidence codes: IEA electronic annotation

Associated genes (1):
- Dnajc19 (DnaJ heat shock protein family (Hsp40) member C19): implicated via orthology, IEA based on DNAJC19 (Hsa)
